Organism: Homo sapiens
Source: Gene Ontology annotations
Aspect: biological process
Evidence codes: IBA biological aspect of ancestor; IDA direct assay; IEA electronic annotation; IEP expression pattern; ISS sequence or structural similarity; TAS traceable author statement

Genes annotated directly (10):
- ATR (ATR checkpoint kinase): involved in, IDA PMID:25083873
- CHI3L1 (chitinase 3 like 1): involved in, IEP PMID:20650887
- KRT5 (keratin 5): involved in, ISS
- MAPK8 (mitogen-activated protein kinase 8): involved in, IBA
- PIEZO2 (piezo type mechanosensitive ion channel component 2): involved in, ISS
- PPL (periplakin): involved in, IEP (occurs in vascular associated smooth muscle cell; occurs in aorta) PMID:19211270
- PTGER4 (prostaglandin E receptor 4): involved in, IEP PMID:21723865
- SCEL (sciellin): involved in, IEP (occurs in vascular associated smooth muscle cell; occurs in aorta) PMID:19211270
- SOST (sclerostin): involved in, IEP PMID:21723865
- TRPV4 (transient receptor potential cation channel subfamily V member 4): involved in, TAS PMID:15753126

Genes annotated directly: involved in, IEA (52):
- ANGPT2 (angiopoietin 2)
- ANKRD23 (ankyrin repeat domain 23)
- ATAT1 (alpha tubulin acetyltransferase 1)
- BDKRB1 (bradykinin receptor B1)
- BGLAP (bone gamma-carboxyglutamate protein)
- BTG2 (BTG anti-proliferation factor 2)
- CAPN2 (calpain 2)
- CARS1 (cysteinyl-tRNA synthetase 1)
- CCNB1 (cyclin B1)
- CLCN6 (Cl-/H+ antiporter 6)
- COL1A1 (collagen type I alpha 1 chain)
- CXCL12 (C-X-C motif chemokine ligand 12)
- ENDOG (endonuclease G)
- FBN1 (fibrillin 1)
- FOS (Fos proto-oncogene, AP-1 transcription factor subunit)
- FOSB (FosB proto-oncogene, AP-1 transcription factor subunit)
- GATA4 (GATA binding protein 4)
- GDF5 (growth differentiation factor 5)
- IGFBP2 (insulin like growth factor binding protein 2)
- IHH (Indian hedgehog signaling molecule)
- IL13 (interleukin 13)
- ITGAM (integrin subunit alpha M)
- JUND (JunD proto-oncogene, AP-1 transcription factor subunit)
- KCNA5 (potassium voltage-gated channel subfamily A member 5)
- KCNK2 (potassium two pore domain channel subfamily K member 2)
- KCNK4 (potassium two pore domain channel subfamily K member 4)
- LRP11 (LDL receptor related protein 11)
- MAP1B (microtubule associated protein 1B)
- MBD2 (methyl-CpG binding domain protein 2)
- MEIS2 (Meis homeobox 2)
- MMP14 (matrix metallopeptidase 14)
- MMP2 (matrix metallopeptidase 2)
- MPO (myeloperoxidase)
- P2RY1 (purinergic receptor P2Y1)
- PHGDH (phosphoglycerate dehydrogenase)
- POSTN (periostin)
- PRKCA (protein kinase C alpha)
- PSAT1 (phosphoserine aminotransferase 1)
- PSPH (phosphoserine phosphatase)
- PTCH1 (patched 1)
- RCAN1 (regulator of calcineurin 1)
- RETN (resistin)
- SLC6A9 (solute carrier family 6 member 9)
- SLC7A5 (solute carrier family 7 member 5)
- SMPD2 (sphingomyelin phosphodiesterase 2)
- SP7 (Sp7 transcription factor)
- SUN1 (Sad1 and UNC84 domain containing 1)
- THBS1 (thrombospondin 1)
- TNF (tumor necrosis factor)
- TNFRSF11A (TNF receptor superfamily member 11a)
- TUBA1A (tubulin alpha 1a)
- TXNIP (thioredoxin interacting protein)

Further genes annotated to more specific terms (141):
SCN10A, NRXN1, PKD1, CASP8, HTR2A, MKKS, TACR1, PKD1L2, KCNC1, TNFRSF10B, TMC1, NTRK1, ATOH7, PTN, USP53, FAS, SLC9A1, HSP90AA1, PTPRQ, CNN2, PKD1L1, BMP6, CHRNA10, CRADD, CDH2,
PKD2, KCNA1, HTT, CAV3, SLC2A1, WHRN, STRA6, DAG1, JUP, IL1B, REST, CALB1, TCAP, MAP2K4, KCNQ1, TLR8, DRD2, TLR4, TLR3, CHEK1, CHRNA9, PECAM1, IRF1, CASP5, BNIP3,
CASP1, PKD1L3, TEK, GSN, PTK2, GPI, ATP8A2, DDR2, GCLC, SLC8A1, TNFRSF1A, DCANP1, TNFRSF8, ADGRV1, GADD45A, MAG, BACE1, SCN1A, KIT, HPN, TTN, CTNNB1, TMC2, PIEZO1, MYD88,
TMEM87A, ANKRD1, CNTNAP2, TMEM150C, ITGB3, NEUROG1, XPC, PDZD7, DMD, TMEM120A, PLEC, CYBA, SLC26A5, CD40, SLC38A2, TGFB1, TLR7, MDK, UCN, FADD, KCNJ2, CXCL10, CSRP3, MAP3K1, PKDREJ,
TNFRSF10A, SHANK3, ANO3, ITGA2, RYR2, LTBR, ATP1A2, PTPN11, NFKB1, BAD, MAPK3, CASP8AP2, TRPA1, EDN1, SCN9A, GAP43, ERCC8, SCN11A, SOX9, BCL10, CASP2, PIK3CA, NPPA, TNFSF14, FGF2,
PKD2L1, COL11A1, TIFAB, MAP3K14, MAP3K2, PDE2A, PKD2L2, F11R, GOT1, AQP1, LHFPL5, BAK1, HABP4, NRXN2, TLR5, GAB1

GO term: response to mechanical stimulus
Any process that results in a change in state or activity of a cell or an organism (in terms of movement, secretion, enzyme production, gene expression, etc.) as a result of a mechanical stimulus.
Identifier: GO:0009612
Synonyms: mechanical stimulus response
Parent terms: is a response to external stimulus; is a response to abiotic stimulus
Child terms with annotated genes: mechanosensory behavior (10); response to auditory stimulus (28); response to muscle stretch (18); detection of mechanical stimulus (50); cellular response to mechanical stimulus (73); response to ultrasound (2)
